# single-stranded 3'-5' DNA helicase activity

Organism: Dictyostelium discoideum
Source: Gene Ontology annotations
Aspect: molecular function
Evidence codes: IBA biological aspect of ancestor

Catalysis of the reaction: ATP + H2O = ADP + phosphate, in the presence of single-stranded DNA; drives the unwinding of the DNA helix in the direction 3' to 5'.

Genes annotated directly (1):
- mcm6 (MCM family protein): contributes to, IBA

Identifier: GO:1990518
Parent terms: is a single-stranded DNA helicase activity; is a 3'-5' DNA helicase activity
